Organism: Macaca mulatta
Source: Gene Ontology annotations
Aspect: biological process
Evidence codes: IBA biological aspect of ancestor; IEA electronic annotation

Genes annotated directly (3):
- BMP2K (BMP2 inducible kinase): involved in, IBA
- ECM1 (extracellular matrix protein 1): involved in, IEA; IBA
- ENPP1 (ectonucleotide pyrophosphatase/phosphodiesterase 1): involved in, IBA

Genes annotated directly: involved in, IEA (9):
S1PR1, MGP, CYP27B1, DDR2, TXLNG, ANKH, SGMS2, BGLAP, NBR1

Further genes annotated to more specific terms (39):
ACTN3, ACVR1, ACVR2A, ACVR2B, AHSG, ALOX5, ANO6, ATP2B1, ATRAID, BCOR, BMP2, BMP4, BMP6, BMP7, BMPR1A, BMPR1B, BMPR2, CCN1, CCR1, FBN2, FGF23, FZD9, GPM6B, GREM1, ISG15,
KL, NELL1, OSR1, PKDCC, PTH, PTK2B, PTN, RFLNA, RFLNB, SLC20A2, SLC8A1, SRGN, TMEM119, WNT4

GO term: regulation of bone mineralization
Any process that modulates the frequency, rate or extent of bone mineralization.
Identifier: GO:0030500
Parent terms: is a regulation of ossification; is a regulation of biomineral tissue development
Regulates: regulates bone mineralization
Child terms with annotated genes: positive regulation of bone mineralization (30); negative regulation of bone mineralization (10)
